Organism: Homo sapiens
Source: Enrichr library lncHUB lncRNA Co-Expression
Set type: genes whose expression correlates most with the named gene across public RNA-seq samples
Resource: https://amp.pharm.mssm.edu/lnchub/

Genes (100):
ADAM20 AGO3 ALMS1 ANKAR ANKRD36 ANKRD36B ARID1B ARID2 ARL17A ARL17B ASH1L ATAD2B BAZ2B BDP1 BIRC6 BTBD18 C11orf65 C6orf163 CCDC7 CD160 DENND1B DUX4 EBLN2 ELOA3BP ELOA3DP
ELOA3P GCNT7 GJA9 GPR52 HMBOX1 INO80D KIAA0825 KIAA1328 KMT2A KMT2C LRRC37A LRRC37A2 MBD5 MGA MYSM1 NBPF10 NBPF14 NBPF19 NKTR NOTCH2NLA OCLM OR13D1 OR13G1 OR14A2 OR1L6
PBOV1 PHC3 POTEC POU5F2 RC3H1 RPAP2 SHPRH SMG1 SPATA31G1 SPDYE1 SPDYE16 SPDYE2 SPDYE21 SPDYE5 SPDYE8 SPDYE9 STH TAS2R13 TAS2R19 TAS2R3 TAS2R30 TAS2R31 TAS2R43 TAS2R46 TAS2R50
TNRC6B TYW5 ULK4 USF3 USP17L7 VPS13B VPS13C WDPCP ZBED6 ZBTB37 ZNF124 ZNF141 ZNF236 ZNF407 ZNF417 ZNF460 ZNF586 ZNF587B ZNF717 ZNF782 ZNF808 ZNF81 ZNF814 ZNF852 ZNF91

Set: LINC02250
